Transcription factor: GPN1 (GPN-loop GTPase 1)
Species: Homo sapiens
Database: TransmiR v3, ChIP-seq

Level 1: binding at a predicted promoter (4):
- hsa-mir-12136
- hsa-mir-1302-3
- hsa-mir-4793
- hsa-mir-7-3

Level 2: binding at a promoter supported by high-throughput data (1):
- hsa-mir-4485
